Organism: Homo sapiens
Source: Gene Ontology annotations
Aspect: molecular function
Evidence codes: IBA biological aspect of ancestor; IC inferred by curator; IDA direct assay; IEA electronic annotation; IMP mutant phenotype; NAS non-traceable author statement; TAS traceable author statement

Genes annotated directly (11):
- CYBA (cytochrome b-245 alpha chain): contributes to, IMP PMID:1763037; IBA; IEA
- CYBB (cytochrome b-245 beta chain): contributes to, IDA PMID:12042318 | enables, TAS PMID:12716910; IEA
- DUOX1: enables, IBA
- DUOX2: enables, IBA
- NCF1 (neutrophil cytosolic factor 1): enables, IMP PMID:26514923
- NCF2 (neutrophil cytosolic factor 2): contributes to, IEA
- NOS3 (nitric oxide synthase 3): enables, TAS; IEA
- NOX1: enables, IC PMID:10485709; TAS PMID:10485709; IDA PMID:14617635; IDA PMID:16329988; 4 more
- NOX3: enables, IDA PMID:15181005; IDA PMID:15824103; IBA; IEA
- NOX4: enables, IDA PMID:10869423; IDA PMID:11032835; IDA PMID:15155719; IDA PMID:15721269; 9 more
- NOX5: enables, IDA PMID:11483596; IDA PMID:12686516; IMP PMID:14982937; IDA PMID:17275676; 9 more

Shown not to apply (2):
- NOX4 : enables, IDA PMID:15721269
- NOX5 : contributes to, IDA PMID:22427510

Complexes and other annotated entities (3):
- Phagocyte NADPH oxidase complex, RAC1 variant: enables, NAS PMID:27048830
- Phagocyte NADPH oxidase complex, RAC2 variant: enables, NAS PMID:27048830
- Phagocyte NADPH oxidase complex, RAC3 variant: enables, NAS PMID:27048830

GO term: superoxide-generating NAD(P)H oxidase activity
Catalysis of the reaction: NAD(P)H + O2 = NAD(P)H + O2-.
Identifier: GO:0016175
Parent terms: is a oxidoreductase activity, acting on NAD(P)H, oxygen as acceptor
Child terms with annotated genes: superoxide-generating NADPH oxidase activity (5)
